# Gamma-aminobutyric acid type B receptor subunits (GABBR)

Organism: Homo sapiens
Source: HGNC gene groups

GABA B receptors (GABA BR) are metabotropic transmembrane receptors for gamma-aminobutyric acid (GABA) that are linked via G-proteins to potassium channels. The changing potassium concentrations hyperpolarize the cell at the end of an action potential. The reversal potential the GABA B-mediated IPSP is -100 mV, which is much more hyperpolarized than the GABA A IPSP. GABA B receptors are found in the central and peripheral autonomic nervous system.

Members (2):
- GABBR1 (gamma-aminobutyric acid type B receptor subunit 1)
- GABBR2 (gamma-aminobutyric acid type B receptor subunit 2)

Identifier: HGNC group 280
Parent terms: subgroup of G protein-coupled receptors, Class C metabotropic glutamate/pheromone; subgroup of Gamma-aminobutyric acid (GABA) receptors
